# MYT1 (myelin transcription factor 1)

Organism: Homo sapiens
Source: ChEA3 tissue library, circulatory
Content: genes co-expressed with the factor in samples of this tissue

Co-expressed genes (300):
ZP2, RP11-574M7.1, MED15P7, PRMT8, AKAP17BP, RP11-665C16.1, RP11-213G2.5, TMPRSS15, CTC-523E23.10, RP11-359P18.1, RP3-455H14.1, FDPSP3, C4orf50, DUTP1, RP11-477G18.2, SLC25A5P4, DSG4, ERICH6, OR4F5, RP11-486M3.2, OR4F4, RP11-429P7.1, RP11-170L3.7, ARL2BPP6, SEPTIN14P24,
AC011998.2, SEPTIN14P1, SDAD1P3, MED28P8, OR5AZ1P, CTD-3145H4.1, AP000275.64, HMGB1P42, GLULP6, RP11-321L2.3, OR4F17, AP000593.5, OR11K2P, SPAG11A, ABCD1P2, THAP12P5, IGHV3-16, RP11-812E19.5, DNAJA1P1, RP11-552J9.9, XXBAC-BPGBPG24O18.1, NLRP13, HMGN2P19, RPL23AP29, RBISP1,
COX6A1P3, MTND2P31, HMGB1P26, NPM1P28, RP11-142C4.4, SDAD1P2, CTB-1144G6.5, RPF2P1, RPS7P13, USP8P1, SUMO2P20, HMGB1P48, OXT, ATP6V0E1P2, RP11-156F23.2, CELA3A, SEPTIN7P4, AC073465.1, RP11-77G22.2, RNASEH1P2, RP11-84C10.1, SEPTIN7P5, AP1B1P1, HNRNPA1P73, AC092573.2,
ERHP1, C14orf39, TUBAP4, SORCS3, RPL23AP85, RP11-1084J3.1, RP11-760D2.13, HNRNPDLP2, PAICSP3, RPS3AP32, UBE2NP1, RP11-809H16.3, NANOGNB, AC009263.2, HAUS1P2, AD000091.3, TSPAN1, HMGN2P6, RP11-1166P10.6, RPL21P71, MDGA2, ATP5MGP3, KRT18P7, RP11-697N18.2, RP11-42O15.2,
ATP8A2P3, RP11-573G6.2, SPCS2P3, RP11-400K9.2, RP11-90E9.1, OSTCP6, EIF4EP5, LILRP1, C12orf56, SYT10, GNG5B, RP5-837M10.1, PKD1L3, ACSBG2, CTD-2666L21.1, CYP51A1P1, CACNG2, RPLP0P7, RBMS2P1, PTPN2P1, NDUFAF4P2, RPS3AP14, RAB41, RP11-449L13.2, OSTCP2,
RP11-83M16.3, RP11-136I13.1, RP11-500M8.6, RP11-144O23.8, VPS26AP1, AC108039.1, RP11-384C12.1, RP11-448N11.2, RP1-309K20.6, RP11-651P23.2, DCAF13P1, RP11-744K17.8, GRM5, CLDN22, RPL7P56, PSMD8P1, CLCN3P1, RP11-1018J11.1, ST13P12, TPTE2, ST13P21, UBA52P3, RP11-417L14.1, CNOT7P1, RP11-379B18.1,
TPTE, RP11-382N13.3, RP11-278C7.1, RPL18AP7, RPL5P33, GPX6, RP11-201K10.3, AF196972.4, PSMD12P1, SNRPCP3, RPL13AP17, RP4-764D2.1, RPL36P16, KRT18P37, GLRXP3, GAPDHP76, RPS7P5, CD46P1, RP11-456J20.1, RP11-1021N1.1, RP13-926M18.1, CTC-512J14.5, EEF1GP4, RPS26P6, RPL26P30,
NPM1P45, TBC1D26, CTD-3131K8.1, RP11-333A23.1, RPL3P12, GAPDHP31, WSCD2, VDAC1P11, DENND10P1, TPT1P14, MAGOH3P, RP11-51L5.3, RP11-477G18.1, RP11-254G11.1, POU5F1P5, CH17-39B16.1, BCAP31P1, SLC6A2, H2AZP3, SNX6P1, OR7A5, HNRNPA1P58, AC105402.2, XAGE5, RP11-1072C15.1,
RP11-56B16.2, RP11-522B15.6, RPL21P110, RP11-560B16.5, ATP5MC2P1, TRIM60P14, RP11-407P15.1, RP3-406A7.3, CLIC1P1, GRAMD4P7, SLC25A5P8, PRSS55, YWHAZP5, SLC25A5P5, RP11-669B18.1, RP11-195B21.3, SYF2P2, HNRNPKP2, ACTG1P20, RP5-878I13.1, PSAT1P1, ALDOAP1, AC004980.9, RP11-114F3.2, PSMC1P11,
CTD-2410N18.1, GLRA2, PPIAP19, INSL4, RPL21P111, RP11-1036F1.1, GLRX3P2, RP11-173E2.1, TUBBP5, GYG1P1, DUX4L37, RP13-228J13.5, CFL1P6, ST13P10, GYG1P3, RRM2P3, RP11-123M21.2, RPL7P24, ST13P11, EEF1E1P1, RPS3P7, RP11-766H1.1, RPL13AP23, RP11-62J1.3, C16orf82,
HSPA8P7, SLC6A12, KLF17, SUCLA2P1, AC002056.3, LYPLA1P3, RPL26P37, ANKFN1, FABP5P2, RP11-447H19.1, MYL6P3, TUBBP6, RP3-522P13.1, RPS23P1, TUBBP2, RP11-318A15.7, GAPDHP24, HNRNPA1P32, RP11-1012A1.4, RP11-220D10.1, SUMO1P4, NELL1, SEPTIN7P1, AP000866.1, CTC-454I21.3,
RPS7P15, RP11-681N23.1, CTD-2161E19.1, RPL7P22, KRT18P28, PON1, RP11-134K13.2, YWHAZP4, CTD-2158P22.4, HSP90AB6P, RP11-481K9.4, ATP5MC2P4, RP11-152C15.1, HDAC1P2, RPL23AP15, RPS12P28, FDPSP1, RP3-467N11.2, KIF4B, NECTIN4, CTA-313A17.3, AC096664.1, RP11-546B8.5, RP1-274L7.4, RP11-356M20.2
